# non-syndromic X-linked intellectual disability 91

Organism: Rattus norvegicus
Source: Rat Genome Database disease ontology annotations
Evidence codes: ISO sequence orthology

A non-syndromic X-linked intellectual disability characterized by severe intellectual disability that has material basis in heterozygous mutation in a region on chromosome Xq13.3.

Genes annotated directly (1):
- Zdhhc15 (zDHHC palmitoyltransferase 15): ISO from ClinVar PMID:15915161

Identifier: DOID:0112043
Synonyms: MRX91; XLID91; X-linked intellectual developmental disorder 91; X-linked intellectual disability 91; X-linked mental retardation 91
Parent terms: is a non-syndromic X-linked intellectual disability; is a X-linked dominant disease
